# regulation of Toll signaling pathway

Organism: Xenopus laevis
Source: Gene Ontology annotations
Aspect: biological process
Evidence codes: IEA electronic annotation

Any process that modulates the frequency, rate or extent of the Tl signaling pathway.

Genes annotated directly (3):
- peli1.L (pellino E3 ubiquitin protein ligase 1 L homeolog): acts upstream of or within, IEA
- peli2.L (pellino E3 ubiquitin protein ligase family member 2 L homeolog): acts upstream of or within, IEA
- peli2.S (pellino E3 ubiquitin protein ligase family member 2 S homeolog): acts upstream of or within, IEA

Identifier: GO:0008592
Synonyms: regulation of Tl signaling pathway; regulation of Tl signalling pathway; regulation of Toll signalling pathway
Parent terms: is a regulation of signal transduction
Regulates: regulates Toll signaling pathway
